# peripheral nervous system myelin maintenance (GO:0032287)

Organism: Danio rerio
Source: FishEnrichr library GO Biological Process GeneRIF Predicted zscore
Set type: genes predicted for the term from their co-expression with genes already linked to it

Genes (79):
- myh10 (myosin, heavy chain 10, non-muscle)
- twist3 (twist3)
- ltbp3 (latent transforming growth factor beta binding protein 3)
- itga8 (integrin subunit alpha 8)
- pgrmc1 (progesterone receptor membrane component 1)
- fgfr1a (fibroblast growth factor receptor 1a)
- olig2 (oligodendrocyte lineage transcription factor 2)
- fgf10a (fibroblast growth factor 10a)
- igf1ra (insulin like growth factor 1a receptor)
- ppp1r14aa (protein phosphatase 1, regulatory (inhibitor) subunit 14Aa)
- gon4lb (gon-4 like b)
- septin9a (septin 9a)
- fbn3 (fibrillin 3)
- vclb (vinculin b)
- ep300a (EP300 lysine acetyltransferase a)
- hes1 (hes family bHLH transcription factor 1)
- mmp14a (matrix metallopeptidase 14a (membrane-inserted))
- aqp3a (aquaporin 3a)
- rtn4a (reticulon 4a)
- igf1rb (insulin like growth factor 1b receptor)
- col12a1a (collagen, type XII, alpha 1a)
- sox9a (SRY-box transcription factor 9a)
- vim (vimentin)
- plxnb2a.1 (plexin b2a, tandem duplicate 1)
- vap (vascular associated protein)
- and1 (actinodin1)
- myo1ea (myosin IEa)
- qki2 (QKI, KH domain containing, RNA binding 2)
- col12a1b (collagen, type XII, alpha 1b)
- rock2a (rho-associated, coiled-coil containing protein kinase 2a)
- creb3l2 (cAMP responsive element binding protein 3 like 2)
- myo1cb (myosin Ic, paralog b)
- fbln1 (fibulin 1)
- wwtr1 (WW domain containing transcription regulator 1)
- thbs4b (thrombospondin 4b)
- myo18ab (myosin XVIIIA b)
- pard6gb (par-6 family cell polarity regulator gamma b)
- usp9 (ubiquitin specific peptidase 9)
- frem1a (Fras1 related extracellular matrix 1a)
- crabp2a (cellular retinoic acid binding protein 2, a)
- fgfr2 (fibroblast growth factor receptor 2)
- kdm6ba (lysine demethylase 6Ba)
- mmp14b (matrix metallopeptidase 14b (membrane-inserted))
- prdm5 (PR domain containing 5)
- wnk1b (WNK lysine deficient protein kinase 1b)
- sox5 (SRY-box transcription factor 5)
- abcc6a (ATP binding cassette subfamily C member 6a)
- erbb3b (erb-b2 receptor tyrosine kinase 3b)
- cdc42 (cell division cycle 42)
- sfrp2 (secreted frizzled-related protein 2)
- disp1 (dispatched RND transporter family member 1)
- adgra2 (adhesion G protein-coupled receptor A2)
- cdon (cell adhesion associated, oncogene regulated)
- mmp2 (matrix metallopeptidase 2)
- kank3 (KN motif and ankyrin repeat domains 3)
- pdgfra (platelet-derived growth factor receptor, alpha polypeptide)
- klf6a (KLF transcription factor 6a)
- fgf2 (fibroblast growth factor 2)
- cav1 (caveolin 1)
- ccdc80 (coiled-coil domain containing 80)
- col1a1a (collagen, type I, alpha 1a)
- and2 (actinodin2)
- hspg2 (heparan sulfate proteoglycan 2)
- rab5aa (RAB5A, member RAS oncogene family, a)
- stat3 (signal transducer and activator of transcription 3 (acute-phase response factor))
- macf1a (microtubule actin crosslinking factor 1a)
- hmcn2 (hemicentin 2)
- ppp2r3a (protein phosphatase 2, regulatory subunit B'', alpha)
- park7 (parkinson protein 7)
- sptan1 (spectrin alpha, non-erythrocytic 1)
- il6st (interleukin 6 cytokine family signal transduce)
- gna12a (G protein subunit alpha 12a)
- quob (quattro b)
- zeb1b (zinc finger E-box binding homeobox 1b)
- fgfrl1b (fibroblast growth factor receptor like 1b)
- jam2a (junctional adhesion molecule 2a)
- col1a1b (collagen, type I, alpha 1b)
- kremen1 (kringle containing transmembrane protein 1)
- mmp11a (matrix metallopeptidase 11a)
